Organism: Homo sapiens
Source: Harmonizome dataset HPO Gene-Disease Associations
Set type: phenotype
Association: gene-phenotype associations by mapping disease genes to disease phenotypes
Measurement: association by data aggregation

Genes (25):
- ATR (ATR checkpoint kinase)
- DHODH (dihydroorotate dehydrogenase (quinone))
- EIF4A3 (eukaryotic translation initiation factor 4A3)
- FGF10 (fibroblast growth factor 10)
- FGFR2 (fibroblast growth factor receptor 2)
- FGFR3 (fibroblast growth factor receptor 3)
- GDF5 (growth differentiation factor 5)
- HOXD13 (homeobox D13)
- IHH (Indian hedgehog signaling molecule)
- LRP4 (LDL receptor related protein 4)
- NIPBL (NIPBL cohesin loading factor)
- NPR2 (natriuretic peptide receptor 2)
- RAD51C (RAD51 paralog C)
- RBM10 (RNA binding motif protein 10)
- RECQL4 (RecQ like helicase 4)
- RPL26 (ribosomal protein L26)
- RPS19 (ribosomal protein S19)
- SALL4 (spalt like transcription factor 4)
- SF3B4 (splicing factor 3b subunit 4)
- SHOX (SHOX homeobox)
- SLX4 (SLX4 structure-specific endonuclease subunit)
- TBX3 (T-box transcription factor 3)
- TBX5 (T-box transcription factor 5)
- TRIP11 (thyroid hormone receptor interactor 11)
- WNT7A (Wnt family member 7A)

Gene list: hypoplasia of the radius
Underdevelopment of the radius. (Human Phenotype Ontology, HP_0002984)
Link: http://compbio.charite.de/hpoweb/showterm?id=HP:0002984
